Organism: Homo sapiens
Source: Harmonizome dataset GAD Gene-Disease Associations
Set type: disease
Association: gene-disease associations curated from genetic association studies
Measurement: genetic association by data aggregation from genome-wide association and other genetic association studies

Genes (20):
CYP2B6, CYP2C19, CYP2C9, CYP2D6, CYP2E1, GPX1, GSTM1, GSTT1, HLA-A, HLA-B, HLA-DQA1, HLA-DQB1, HLA-DRB1, MCTP2, NAT2, NR1I2, SOD2, TSBP1, UGT1A1, UGT1A3

Gene list: drug-induced liver injury
A spectrum of clinical liver diseases ranging from mild biochemical abnormalities to ACUTE LIVER FAILURE, caused by drugs, drug metabolites, and chemicals from the environment. (Experimental Factor Ontology, EFO_0004228)
